# Mouse Motor Cortex-subclass-Layer 5-6 Glutamatergic Neuron, Near-Projecting

Organism: Mus musculus
Source: Enrichr library Azimuth 2023
Set type: marker genes of a cell type
Resource: https://azimuth.hubmapconsortium.org/

Genes (9):
Dcc, GM26883, Grik1, Hs6st3, Kirrel3, Mgat4c, Nxph1, Olfm3, Vwc2l
